# TAL1 (TAL bHLH transcription factor 1, erythroid differentiation factor)

Organism: Homo sapiens
Source: ChEA3 tissue library, osteoblast
Content: genes co-expressed with the factor in samples of this tissue

Co-expressed genes (300):
RP3-449O17.1 ZNF674 CIROZ TMEM63C IGSF1 FILIP1 SH2D3C USP6 MPLKIP SLC17A1 YRDCP1 ATP2B3 DMD TMC6 ZFP42 AP006285.1 AP006285.2 ADGRG4 CNN2P7 ZNF345 BRWD3 GOLGA8R YIPF4 RP11-515E23.1 MOV10L1
CALCR CACNA1B AL031664.1 COL19A1 INTU RPL31P50 SFTPC OR13H1 AQP7 EPHX3 TBCCD1 SEPTIN4 TTC39A SREK1 TRIM73 TYW5 AP000304.12 RANBP17 SYTL1 HES4 DNM1P34 OLAH KIN AC009967.3 ZNF567
S100A7 CHAT CLSTN2 SULT1C4 RAB11FIP1 LCN12 WDR72 PGBD4P8 CROCCP5 RNASEH1P1 SPINK5 UBE2Q2P2 SLC30A8 GPR26 MPP7 DYNC1LI2 METTL6 AEBP2 DCAF10 NAPB DPPA4 AC114812.9 FBXW12 ABCB1 VASH1
RP11-382A20.3 ZNF891 RD3 ZNF382 PKP2 PKD1L1 OR13D3P CYP4F11 SLC15A2 PCDHA4 KLHL30 ZNF383 LHX8 MIOX ZNF793 DCHS2 WDR97 RAB3IP HOPX RBM48 TLCD2 GK5 ANKRA2 SLC18A3 IGFBP7
VN2R10P FBP2 MMP23B ITIH3 FNTA ALDH8A1 LRRD1 RNASEH1P2 GPALPP1 AL360294.1 CA15P1 KASH5 MMRN1 ZBED11 DMAC2L FAHD2CP CSMD1 IL31RA POTEI PRSS16 MBTD1 RP11-111M22.2 TMEM68 CCAR1 FILIP1L
ZNF639 ZNF684 PPP2R5C RBFOX3 MDS2 TRIM44 SEPTIN7P2 USP49 PCDHA10 SEPTIN7 PGAM1P11 ADARB2 LRRC57 PCDHA9 OPHN1 TP53INP2 RAB12 GVQW1 PPP5D1P MTO1 C12orf76 RABGAP1L HYKK NPAP1 SYNJ2BP
TM6SF1 LRTOMT RIC3 CTD-2544L4.1 RASGRP2 RP11-14I2.2 DNAH8 ESX1 NTN5 PGM5P2 ASIC4 MYLK3 LRIT2 ABHD18 CCDC90B MTCO3P43 TGFB2 AGBL1 ABO TBC1D29P TRPM3 PCDHA7 DDX11L16 FCRL3 IFT20
SYT8 ZNF606 L3MBTL1 PSTK RP11-726G1.1 KRT8P10 TMPRSS4 REL EVPL TRIML2 SYT16 GLIPR1L2 CALY KLHL5 MAGIX WHAMMP2 CCDC122 AK9 CHN2 STRC PCDHAC1 NIBAN3 RP11-484L7.1 LGI3 LRRC69
ZNF766 TMEM40 DUSP28 SOWAHB KRT8 PKIB CACNA1H LLNLF-187D8.1 NLRC3 RAB4A LIPT1 RASAL3 ATG12 TNR KCNJ6 ATXN3 SACK1F PRODH SAMD4A ZNF713 TMEM156 CRYZL1 MTURN GNA14 C3orf62
PLIN5 OR7E1P NEK5 LY9 NUBPL SLC14A2 ZNF396 CFAP221 L3HYPDH LASP1NB GPR63 GRAMD4P3 DFFB BNIP3P28 NPFFR1 MGAT4C GGPS1 GALR1 RP11-326C3.4 SLC27A5 SSX5 TRIM71 KCNK3 F2RL3 CEACAM16
TOGARAM2 YPEL2 MCF2L2 AMD1P4 GJD2 LIN28A HTN1 SHISA9 ZFHX3 IKZF3 ZNF26 TBX1 MED15P9 IYD CAPN12 LDHAL6A AP4S1 WHAMMP3 PPP1R3A OLFML2B RPAP2 FCGBP ORMDL1 LDHAL6CP ZNF277
PLEKHD1 FAM228B UPB1 COL4A5 LRRC28 PAIP1 LMCD1 NDST3 REEP3 KCNB1 ZNF527 DDX52 NOPCHAP1 ZNF233 FAM204BP AL450992.6 DNAH12 ADGRL1 ZNF226 PSPN PTPN7 LILRB4 PDE6A DISP2 SCIMP
